microRNA set: Gastric acid secretion
Species: Rattus norvegicus
Database: miEAA, KEGG mature

microRNAs (14):
rno-let-7a-5p rno-let-7e-5p rno-let-7f-5p rno-miR-1-3p rno-miR-145-5p rno-miR-16-5p rno-miR-181d-3p rno-miR-187-3p rno-miR-21-5p rno-miR-218a-5p rno-miR-292-5p rno-miR-30c-5p rno-miR-30e-5p rno-miR-342-3p
